# nonphotosensitive trichothiodystrophy 9

Organism: Mus musculus
Source: Alliance of Genome Resources disease annotations
Evidence codes: IEA electronic annotation

A nonphotosensitive trichothiodystrophy that is characterized by brittle hair and nails and scaly skin, accompanied by failure to thrive, microcephaly, and neuromotor developmental delay that has material basis in homozygous mutation in the MARS1 gene on chromosome 12q13.

Associated genes (1):
- Mars1 (methionine-tRNA synthetase 1): implicated via orthology, IEA based on MARS1 (Hsa)

Identifier: DOID:0061024
Synonyms: TTD9
Parent terms: is a autosomal recessive disease; is a nonphotosensitive trichothiodystrophy
